Organism: Homo sapiens
Source: miEAA, NPInter mature

microRNAs (1):
- hsa-miR-218-1-3p

microRNA set: KIAA1370
